Organism: Homo sapiens
Source: ChEA3 tissue library, cervix
Content: genes co-expressed with the factor in samples of this tissue

Co-expressed genes (300):
CHFR, ELN, ARSD, VSTM4, FOXN3, ZNF154, CACNA1H, SEMA5A, IGF1, IRAG1, XYLT1, IFT38, MRGPRF, RP11-568K15.1, KALRN, TSPAN11, DAAM2, CACNA1C, LRRC32, LARGE1, ACSM3, RUNX1T1, TMEM98, PEG3, TMF1,
KCNMA1, SHC3, ZNF765, IDS, FGD5, LAMA2, SYNE3, SFRP4, CD34, AKTIP, ADCY4, TMEM132B, GBGT1, ATP2C2, GASK1B, SYT9, TRPV2, STON1-GTF2A1L, ZNF761, KCNJ8, KCNE3, NCAM1, PLXNA4, RP11-815J4.6, TRPV5,
SLIT3, SMIM14, ATOSA, PODN, PGR, TMEM26, VXN, PRELP, CNN1, IGLJ2, ARHGEF25, PTPRD, FAM228A, CROCCP3, PRSS3P2, KAZN, TMEM200C, PABPC5, GRIN2A, MAP3K1, BCLAF3, AC007327.6, MTURN, DCHS1, SERTM2,
IQSEC3, GOLGA8VP, SLC24A3, THSD7A, FER1L5, LCE3A, ACYP2, PRICKLE2, UHRF2P1, ZNF345, SCN3A, SEMA6A, GASK1A, IGKV1-35, PGM5, MALRD1, TRAJ54, TAFA5, LMCD1, DIP2C-AS1, CAPN5, HNRNPA1P29, EPHB6, DMAC2L, UBE2Q2P2,
OR2AT1P, MED28P8, IGKV1D-8, R3HDM2, RP11-502F1.2, CLSTN2, SPON1, ADGRL3, APOD, ARMH4, LDB2, DPT, RP13-644M16.4, CTD-2331H12.8, RNASE4, SLC1A7, BEND7, USP17L1, RP11-136C24.3, ZNF43, ZNF383, VN1R40P, RP11-466P24.5, RP11-74M13.6, OR2A9P,
NXF4, FREM1, RAI2, TRBV11-3, RP11-212D3.2, OR5G3, IQANK1, OR52U1P, POM121L9P, OR1R1, LEF1, ZSCAN18, OR5B10P, GALNT16, PRSS3P3, VN1R34P, OR2A25, CCDC192, ENPP7P5, GOLM2, RPL21P109, RASA4B, TRO, KIF27, RPSAP35,
SLC71A3P, LSP1, SERINC5, BDKRB2, SLC34A2, CTC-312O10.2, FAM166AP4, RPL23AP87, RP11-248C1.3, SSPN, TPTEP1, NEFL, NBPF14, ZNF470, ABRAXAS1, OR10G2, RP11-701H24.9, AF001550.9, OR5H6, AC007237.2, VASH1, SLC28A3, PDGFRB, ZNF423, CNIH3,
TRAJ37, NDRG2, PRKG1, ZNF839, AMD1P1, TGFB3, RP11-179A10.3, RP11-566K19.5, TRIL, TMEM260, ZNF404, GDF7, MRPS31P5, ITGA9, CCDC80, KDR, IGLV3-12, ACTG2, BMS1P17, LINC00674, ANO5, FAM110B, GSTM2, ABCB4, RP11-368M16.7,
IGKC, IGF2, NAALADL2, FGF10, CLVS2, SLC18A2, CTC-352P4.1, OR5BC1P, RP11-815I9.3, ROBO4, ZNF322, PI16, APBA1, GNB5, TRBV29-1, KLF17P2, CLCP1, OR7E149P, SASH3, CHL1, RP11-1267H10.4, RASGRF2, ITGAL, CDH6, STARD5,
CCDC200, DDIT4L, GNG2, SBSN, ASXL3, SPARCL1, VWF, TNFRSF14, ZFP90, AC010091.1, IGKV2-30, VENTXP7, ACVRL1, AC171558.2, GANC, ZCCHC18, KLK13, MYH11, ZC3H6, CA5B, DEFA5, LTF, ZCCHC12, DNAI4, TFF3,
ARSLP1, IGKV1D-43, RP11-632K20.2, RP11-350E12.6, PABPC1P4, LEFTY2, RUNDC3A, TBC1D2B, ESR1, SEPTIN7P6, CCDC85A, RP11-203P23.2, CCDC180, CLCA4, PCBP3, IRS4, SLC5A9, HMGN2P9, SELP, ZNF32, ARMCX4, SIAH1, RIMBP2, LMOD1, CLEC3B,
OR7E140P, ZFTA, TMEM229A, IRF5P1, OR51C1, RP11-294C11.11, TUBA1A, PLA2G15, CILP, RP11-494K3.2, OR10AB1P, ANKRD35, GRM5, RP11-903H12.5, MPEG1, P2RY1, IGSF22, RP11-143N13.4, BAALC, ENPP7P10, CFTR, ZNF300P1, DES, SCN8A, PDZK1

Transcription factor: RORA (RAR related orphan receptor A)
